Oligodendrocyte progenitor cell, Prefrontal cortex
Mus musculus, CellMarker 2.0

Cell Ontology: CL:0002453
Papers: Persistent transcriptional programmes are associated with remote memory. Nature 2020 (PMID 33177708) | Cell type-specific mechanism of Setd1a heterozygosity in schizophrenia pathogenesis. Science advances 2022 (PMID 35245111)
Tissue: Prefrontal cortex
Condition: normal

Marker genes (4):
- Ednrb (endothelin receptor type B): experiment (PMID 35245111)
- Pdgfra (platelet derived growth factor receptor, alpha polypeptide): experiment (PMID 33177708)
- Pdgtra: experiment (PMID 35245111)
- Vcan (versican): experiment (PMID 35245111)
